Organism: Mus musculus
Source: miEAA, GO Annotations indirect mature

microRNAs (46):
mmu-miR-10a-5p, mmu-miR-10b-5p, mmu-miR-1187, mmu-miR-1188-5p, mmu-miR-1192, mmu-miR-1195, mmu-miR-126a-5p, mmu-miR-139-5p, mmu-miR-15a-5p, mmu-miR-181b-5p, mmu-miR-1905, mmu-miR-1969, mmu-miR-1983, mmu-miR-223-3p, mmu-miR-3082-5p, mmu-miR-3089-5p, mmu-miR-329-3p, mmu-miR-339-5p, mmu-miR-344d-3p, mmu-miR-344e-3p, mmu-miR-362-3p, mmu-miR-384-3p, mmu-miR-410-3p, mmu-miR-412-3p, mmu-miR-431-5p,
mmu-miR-466a-5p, mmu-miR-466b-5p, mmu-miR-466c-5p, mmu-miR-466d-5p, mmu-miR-466e-5p, mmu-miR-466f-3p, mmu-miR-466i-3p, mmu-miR-466i-5p, mmu-miR-466k, mmu-miR-466l-3p, mmu-miR-466l-5p, mmu-miR-466m-3p, mmu-miR-466o-3p, mmu-miR-466o-5p, mmu-miR-466p-5p, mmu-miR-495-3p, mmu-miR-541-5p, mmu-miR-546, mmu-miR-669e-5p, mmu-miR-706, mmu-miR-804

microRNA set: fructose 6-phosphate metabolic process (GO:0006002)
